Organism: Mus musculus
Source: miEAA, miRTarBase mature

microRNAs (8):
mmu-miR-15a-5p, mmu-miR-200b-3p, mmu-miR-200c-3p, mmu-miR-335-3p, mmu-miR-34b-5p, mmu-miR-369-3p, mmu-miR-429-3p, mmu-miR-7b-5p

microRNA set: Mgat3
